Organism: Homo sapiens
Source: Enrichr library Rare Diseases AutoRIF ARCHS4 Predictions
Set type: genes associated with a disease
Resource: https://amp.pharm.mssm.edu/geneshot/

Genes (200):
ABCA9, AC008072.1, AC156455.2, ACBD7, ACOT11, ADAM32, ADAMTSL3, AGBL4, AKR1B15, AL023806.1, AP002962.1, AP006285.1, AP006285.2, AP4S1, APOL4, ARHGAP28, ASB3, ASPA, ASTN2, ATP10B, ATP9B, BCO1, C12orf76, C2orf81, C2orf92,
C4orf36, CA5A, CAPS2, CATSPERB, CATSPERG, CCDC122, CCDC125, CCDC158, CCDC169, CCDC27, CCDC30, CDKL5, CEP126, CFAP221, CFAP69, CFAP74, CFAP92, CFAP97D1, CHST6, CLN5, CRX, CSTPP1, CTC-281F24.3, CTD-2554C21.2, CYB5R5,
DCDC1, DNAH7, DPY19L2P2, DRC8, DYNAP, EFCAB12, EFCAB6, EFHC1, EPB41L4A, EPPIN, EYS, FAM153B, FAM153CP, FAM221A, FAM227A, FAM228B, FAM241A, FAM47E, FBXL2, FBXO15, FER1L5, FGF13, FOXL2NB, FRK, FSIP2,
GABPB2, GALR1, GLIPR1L2, GNAT1, GNRHR2, GSG1, GSTO2, GTF2IP7, HCAR1, HELB, HINFP, HNRNPA1P54, HSD17B2, HTN1, HTN3, HYKK, IGFL4, IMPG1, IMPG2, INO80C, INTU, IZUMO2, KCNE4, KCNMB1, KCNV1,
KIAA1328, KIAA2012, LDHAL6CP, LHFPL5, LINC02898, LRRC74B, MBD5, MCF2L2, MEIOC, MIPOL1, MORN3, MPV17L, MTRFR, MYCBPAP, MYLK3, NOPCHAP1, NPFFR1, NXNL2, ODF2L, OLA1P3, OPRD1, OR7D2, PCARE, PCDHA4, PCDHGA8,
PDE6A, PKD1L2, POTEC, POU5F2, PPIAL4G, PRDM7, RASEF, RBP3, RCVRN, REXO1L1P, RGR, RHO, RILPL1, RLBP1, RP1-76C18.1, RP11-10O17.1, RP11-124L9.2, RP11-153M7.3, RP11-307A17.2, RP11-455G16.1, RP11-526A4.1, RP11-536C10.3, RP11-749H20.3, RP11-74M13.4, RP5-1000K24.2,
RPAP2, RPS6KA5, RPS6KL1, RSPH10B2, SAG, SHISA9, SLC14A2, SLC25A16, SLC27A1, SLC27A5, SPATA6L, SRD5A1, STK33, STPG1, TCAF2, TCF23, TCTN1, TEX35, TEX9, TIGD1, TMC2, TMEM182, TMEM212, TMEM213, TOGARAM2,
TPH2, TRAPPC3L, TRIM73, TTC34, TTC7B, UNC80, USH2A, WDPCP, WTIP, YWHAQP5, ZBTB8B, ZC3H11D, ZNF19, ZNF26, ZNF280D, ZNF37A, ZNF37BP, ZNF382, ZNF385C, ZNF471, ZNF670-ZNF695, ZNF713, ZNF793, ZNF891, ZSCAN30

Gene set: Cone-rod dystrophy
